Amyloidosis familial visceral
Homo sapiens, Enrichr library Rare Diseases AutoRIF ARCHS4 Predictions

Set type: genes associated with a disease
Resource: https://amp.pharm.mssm.edu/geneshot/

Genes (200):
CNNM1, ALDH1A1, CD59, SPATA1, STAT2, PNPO, GCG, SLC35F3, ZDHHC2, MCOLN3, KCTD12, UBR2, USH1C, DYNLT3, CYP4V2, PPP2R5C, FXYD6-FXYD2, MIER1, CEP126, TMEM176A, TMED4, FAP, GPR119, ISL1, MTMR7,
MPC2, LAMP2, TTR, RNASEK, TM4SF4, TMBIM6, CYSTM1, NEUROD1, KCNH6, SLC7A2, SSR1, SLC7A8, ACVR1C, CD99, NMRK1, SLC7A14, CPQ, TMBIM4, CPNE8, CPE, ELL2, CFC1B, GC, SLC16A12, PAM,
SLC30A8, HIGD1A, RP11-460G11.2, ABCA5, ABHD15, PARP9, CHGB, RIN2, KCNK16, PTEN, PDK4, C1orf56, GCNT4, KCNMB2, FNIP1, RFX6, MOB1B, PRXL2C, SEC22B, SGMS2, SLC38A4, MAN1A1, WNT4, DNAJC12, ITM2B,
PAPSS2, REEP3, PDE3B, PARM1, SCG2, G6PC2, SCG5, ATP6V0E1, FNDC3A, PEMT, TMEM61, RGS4, SCGB2A1, CDC42SE2, THAP5, TMEM176B, ERLN, ARPC4, UCN3, TENT5A, SCGN, CNTN4, R3HDM2, ARHGAP1, GCH1,
RINL, GPX3, SPCS1, PER2, EGR1, SCG3, CD63, RAB3B, TMEM263, TPD52, CPEB4, TSPYL1, SMIM24, CACNB2, ATP6AP2, SAR1B, RP1-72A23.3, LOXL4, RNASEK-C17orf49, N4BP2L2, PTPRN, DPP4, ANXA7, DNAJC3, NAA20,
RP11-385J1.3, CBX6, CRYBA2, CALCOCO2, TMEM236, DEPP1, MBOAT4, ENPP2, A1CF, AKAIN1, VWA5B2, GIPR, CPNE3, GLS, GOLT1A, ATRAID, INO80D, OCLN, FTLP3, C2CD4B, MIA2, F10, FXYD2, PDCD4, SSX2IP,
SSR4, PHTF2, LCLAT1, SUSD6, CTC-260F20.3, CD46, TSPAN2, QPCT, PSME1, LRP11, SLC41A2, CLTRN, HMGCLL1, CA5B, CTBS, KCNA5, PPP1CB, PHKG1, CFC1, MAST3, SLC36A4, CDC42EP3, ELAPOR1, NPC1L1, ARFGEF3,
CMTM6, HEPACAM2, RNASE4, C2CD4A, SYNGR4, PRELID3B, ARX, TMEM35B, RGPD5, SMIM22, LPGAT1, RAB21, DNAJC16, FKBP9, SUMF2, NKX2-2, DTX3L, UBE4A, SCP2, CSNK1A1, PCSK2, ERO1B, APOL2, APH1B, TMEM59
